Transcription factor: ZNF233 (zinc finger protein 233)
Species: Homo sapiens
Database: ChEA3 tissue library, liver
Content: genes co-expressed with the factor in samples of this tissue

Co-expressed genes (300):
RP11-536C10.3 CCDC144A FAM228B SHPRH INTU CCDC144BP MAB21L3 RP11-203I2.2 RP11-749H20.3 AL023806.1 ZNF471 VPS13B CCDC122 RP1-76C18.1 POU5F2 LINC02898 POTEC CCDC169 IQCF3 SPINK9 TIGD1 RP11-484L7.2 MTRFR MBD5 EPPIN
GLB1L3 RP11-47I22.4 HTN1 AC008072.1 NPAP1 TBC1D32 AC008565.1 LCLAT1 NOPCHAP1 STK33 RP11-526A4.1 TSGA10 KCNV1 BAZ2B SLC14A2 TMEM182 FGF13 ZSCAN30 PPP5D1P CYB5R5 TAS2R30 LDHAL6CP DDX50P1 LHFPL5 RPL7L1P10
KIAA1328 ZNF782 BDP1 METTL8 AFG2A CTD-2554C21.2 PGM5P2 ADAMTSL3 ZC3H11D HTN3 UNC80 DDHD1 AC079807.3 SMARCE1P1 ATAD2B C6orf163 FSIP2 GGNBP1 RGR TTC34 FER AP002962.1 RGMA NOS1 ADAM32
CCDC30 ZNF37BP AKAP9 KIR3DX1 C8orf34 GADL1 RP11-455G16.1 RP11-386I23.1 CHP2 OLA1P3 ZNF37A ANKAR CHD9 PCDHA4 RP11-188C12.2 RPS2P44 CYP46A1 XRCC2 AL596220.1 RNFT2 OMG HELB ASTN2 MLANA CFAP69
KIF6 PCM1 RP11-169L17.3 PRDM7 ARGFXP2 KPNA5 RP11-102M11.1 ZNF225 ZNF670-ZNF695 ANKRD36 FBXO15 RP11-1113L8.6 CSPG4P12 MKRN5P IRAK1BP1 TAS2R18P REV3L APOL4 UBN2 SYCP1 C2orf81 PDZD9 DELEC1 ZNF235 RPS4XP5
RBM28 GOLGB1 TMEM236 LRRTM2 SUCLG2P4 MAK TEX35 NIPBL OR7D2 ZKSCAN3 KCNA7 RAD51D RP11-1264N5.1 FRK KMT2C TRIM33 KIAA0825 RP5-1000K24.2 ZNF829 FCRL5 PRDM5 POFUT3 STK3 RP11-484D2.3 CNGB1
COX5BP3 ZNF480 BRWD1 TMC2 RP11-64D22.1 CHRM5 RP11-254B13.4 RP5-1063M23.3 CYB5R4 FABP5P5 ZNF568 ATP9B RP11-453N18.1 AC004076.7 ZNF8 WFDC11 CHD7 RP11-216N14.7 ZNF234 RP11-8L18.2 USP33 RP11-162G10.1 PHF3 BRD10 MYCBPAP
ZNF382 ZNF407 CAPS2 BMP2KL CRACR2A GRAMD4P3 SKINT1L CDKAL1 GJA1P1 SPEF2 MIPOL1 RPAP2 UTRN ZNF562 RP11-274B21.1 POU2F1 RP11-9J18.1 SETD2 ZNF445 MCF2L2 ZNF519 CLASP2 SULT1C5P AL365202.1 NME9
EFHC1 ZNF506 RP11-392O18.2 TBCK RPS12P27 REXO1L1P RP11-307A17.2 SLC7A14 AGO3 GALR1 CEP68 MMS22L EFCAB5 RPS3P2 SHC4 ZNF507 TPM3P7 AC019070.1 HSPD1P11 SMAD2 PHC3 MGAT4EP RP11-329J18.4 SLFN12L ATXN3
PACRGL ZNF708 ANKUB1 RAPGEF6 REDIC1 ZNF660 SHISA9 RP11-288K12.1 USP37 CCDC125 TYW5 NANOGP4 RP11-157K17.5 RP11-83A24.1 CCDC66 TAS2R13 AURKAP1 ZNF850 PRSS48 RIF1 BPTF RP11-44D5.1 PRDM14 CTD-2179L22.1 ZNF429
QRSL1P3 DYNAP ZNF621 MGAT4C RPL7P14 ZNF585A INO80D TNRC6B IGFL4 CFL1P1 ARID2 USP34 RP11-428G5.7 CIMIP5 ILF2P1 TAS2R15P LRRC74B GIGYF2 ATP6V1G1P6 METTL21AP1 PLEKHA5 SLC60A2 AC003080.4 KCNJ6 RP11-176H8.1
TET2 RP11-792A8.1 ZNF551 ERCC6L2 ALMS1 SLC9A4 ZNF91 NECTIN4-AS1 NSRP1P1 RP11-311B14.1 RP11-677N16.1 CTC-209L16.1 ERVFRD-1 AC007040.11 ADGB MED13 ZDHHC15 RAB11FIP1P1 RPL17P17 BIRC6 TMEM78 AC092881.1 SREK1 KCTD9P5 ANKRD17
